Disease: osteosclerosis
Species: Homo sapiens
Database: Rat Genome Database disease ontology annotations
Description: A bone remodeling disease that results in abnormal elevated bone density or mass.
Identifier: DOID:4254
Synonyms: osteoscleroses
Parent terms: is a bone remodeling disease
Child terms with annotated genes: hypomyelinating leukodystrophy 8 (2); osteopathia striata with cranial sclerosis (1); craniodiaphyseal dysplasia (3); craniometaphyseal dysplasia (2); Worth syndrome (1); osteosclerotic metaphyseal dysplasia (1); Osteopoikilosis (2); osteopetrosis (30); melorheostosis (2); Camurati-Engelmann disease (4); Raine Syndrome (1); Forney Robinson Pascoe Syndrome (1); Hyperostosis Cranialis Interna (1); Dysosteosclerosis (2)
Evidence codes: EXP inferred from experiment; ISO sequence orthology

Genes annotated directly (3):
- LTBP3 (latent transforming growth factor beta binding protein 3): EXP from CTD PMID:11790802
- MICA (MHC class I polypeptide-related sequence A): ISO PMID:39674021
- TBCE (tubulin folding cofactor E): EXP from CTD PMID:12389028

Further genes annotated to more specific terms (48):
AMER1, ANKH, AXIN1, CA2, CCDC154, CD36, CEBPA, CLCN7, CLCNKB, COL9A3, CSF1, CSF1R, CTSK, ELN, FAM20C, FERMT3, FOS, FOSL1, GHR, GJA1, IKBKG, JUN, LEMD3, LRP5, LRRK1,
MANEAL, MAP2K1, MAP3K7, MITF, NUP160, OSTM1, PLEKHM1, POLR3A, POLR3B, PRELP, SCN2A, SLC39A14, SLC4A2, SNX10, SOST, SSU72, TCIRG1, TGFB1, TGFB2, TMEM53, TNFRSF11A, TNFSF11, WFS1
